tetrahydrobiopterin biosynthetic process
Candida parapsilosis CDC317, Gene Ontology annotations

The chemical reactions and pathways resulting in the formation of tetrahydrobiopterin, the reduced form of biopterin (2-amino-4-hydroxy-6-(1,2-dihydroxypropyl)-pteridine). It functions as a hydroxylation coenzyme, e.g. in the conversion of phenylalanine to tyrosine.

Identifier: GO:0006729
Synonyms: 5,6,7,8-tetrahydrobiopterin biosynthetic process; tetrahydrobiopterin anabolism; tetrahydrobiopterin biosynthesis; tetrahydrobiopterin formation; tetrahydrobiopterin synthesis
Parent terms: is a diol biosynthetic process; is a pteridine-containing compound biosynthetic process; is a tetrahydrobiopterin metabolic process
Aspect: biological process
Evidence codes: IEA electronic annotation

Genes annotated directly (1):
- PHHB (4a-hydroxytetrahydrobiopterin dehydratase): acts upstream of or within, IEA
